Organism: Homo sapiens
Source: miEAA, miRBase Seed family mature

microRNAs (1):
hsa-miR-7973

microRNA set: GUGACCC
